# eukaryotic translation initiation factor 2alpha kinase activity

Organism: Schizosaccharomyces pombe
Source: Gene Ontology annotations
Aspect: molecular function
Evidence codes: EXP inferred from experiment; IBA biological aspect of ancestor; IDA direct assay; IEA electronic annotation; IMP mutant phenotype

Catalysis of the reaction: ATP + [eukaryotic translation initiation factor 2 alpha subunit] = ADP + [eukaryotic translation initiation factor 2 alpha subunit] phosphate.

Genes annotated directly (3):
- gcn2 (eIF2 alpha kinase Gcn2): enables, IMP PMID:17369398; IMP (happens during cellular response to glucose starvation; happens during G1 to G0 transition; has input tif211) PMID:23687372; IDA (happens during cellular response to amino acid starvation; has input tif211; part of negative regulation of cytoplasmic translational initiation) PMID:28771613; EXP (happens during cellular response to amino acid starvation; has input gcn3; part of GCN2-mediated signaling) PMID:33534698; 3 more
- hri2 (eIF2 alpha kinase Hri2): enables, IDA (has input tif211) PMID:12242291; IMP (happens during cellular response to glucose starvation; happens during G1 to G0 transition; has input tif211) PMID:23687372; IBA
- hri1 (eIF2 alpha kinase Hri1): enables, IDA (has input tif211) PMID:12242291; IMP (happens during cellular response to nitrogen starvation; happens during G1 to G0 transition; has input tif211) PMID:23687372; IBA

Identifier: GO:0004694
Parent terms: is a protein serine/threonine kinase activity
